# DIRAS1

Organism: Homo sapiens
Source: miEAA, NPInter mature

microRNAs (4):
hsa-miR-1324 hsa-miR-181b-5p hsa-miR-624-3p hsa-miR-922
